Relations of Homo sapiens ZNRF4 in curated interaction databases, through Pathway Commons

ZNRF4 interacts with ABCA2 (IntAct/BioGRID) [PMID 28514442, 33961781]; ABCA3 (IntAct/BioGRID) [PMID 28514442, 33961781]; ACVR2B (IntAct/BioGRID) [PMID 28514442]; ADCK2 (IntAct/BioGRID) [PMID 28514442, 33961781]; ADCY6 (IntAct/BioGRID) [PMID 28514442, 33961781]; ADGRL1 (IntAct/BioGRID) [PMID 28514442, 33961781]; ALDH1B1 (BioGRID) [PMID 32614325]; AMFR (IntAct/BioGRID) [PMID 28514442, 33961781]; ANO6 (IntAct/BioGRID) [PMID 28514442, 33961781]; AP3B1 (BioGRID) [PMID 32614325]; AREL1 (IntAct/BioGRID) [PMID 28514442, 33961781]; ATF6B (BioGRID) [PMID 32614325]; ATP13A2 (IntAct/BioGRID) [PMID 28514442]; BNIP1 (IntAct/BioGRID) [PMID 28514442, 33961781]; BTN2A1 (IntAct/BioGRID) [PMID 28514442]; BTN2A2 (IntAct/BioGRID) [PMID 28514442, 33961781]; C1orf43 (IntAct/BioGRID) [PMID 28514442, 33961781]; C2CD2L (IntAct/BioGRID) [PMID 28514442, 33961781]; CANX (BioGRID) [PMID 21205830]; CDKAL1 (BioGRID) [PMID 32614325, 33961781]; CGRRF1 (IntAct/BioGRID) [PMID 28514442, 33961781]; CTSB (BioGRID) [PMID 32614325]; CYB5R1 (IntAct/BioGRID) [PMID 28514442, 33961781]; DAGLA (IntAct/BioGRID) [PMID 28514442, 33961781]; DGKE (BioGRID) [PMID 32614325].
ZNRF4 interacts with DNAJB11 (BioGRID) [PMID 32614325]; DNAJB6 (BioGRID) [PMID 32614325]; DNAJC18 (IntAct/BioGRID) [PMID 28514442, 33961781]; ENTREP3 (IntAct/BioGRID) [PMID 28514442, 33961781]; EPHX1 (BioGRID) [PMID 32614325]; ERN1 (IntAct/BioGRID) [PMID 28514442, 33961781]; EZH2 (BioGRID) [PMID 36517590]; FBXO11 (IntAct/BioGRID) [PMID 28514442, 33961781]; FZD6 (IntAct/BioGRID) [PMID 28514442, 33961781]; GRAMD1A (IntAct/BioGRID) [PMID 28514442, 32614325, 33961781]; HAX1 (BioGRID) [PMID 32614325]; HMGCR (BioGRID) [PMID 32614325]; HSPA5 (BioGRID) [PMID 32614325]; IDH2 (BioGRID) [PMID 32614325]; ITPR2 (IntAct/BioGRID) [PMID 28514442, 33961781]; ITPR3 (BioGRID) [PMID 33961781]; KCNG1 (IntAct/BioGRID) [PMID 28514442, 33961781]; KCNT2 (IntAct/BioGRID) [PMID 28514442, 33961781]; KIAA2013 (BioGRID) [PMID 32614325]; LEMD3 (IntAct/BioGRID) [PMID 28514442, 33961781]; LMNA (BioGRID) [PMID 33961781]; LRP12 (IntAct/BioGRID) [PMID 28514442, 33961781]; MLF2 (BioGRID) [PMID 32614325]; MTARC1 (IntAct/BioGRID) [PMID 28514442, 33961781]; NDC1 (IntAct/BioGRID) [PMID 28514442, 33961781].
ZNRF4 interacts with NETO2 (IntAct/BioGRID) [PMID 28514442, 33961781]; NT5E (IntAct/BioGRID) [PMID 32296183]; NUS1 (IntAct/BioGRID) [PMID 28514442]; OSBP (IntAct/BioGRID) [PMID 28514442, 33961781]; OSBPL8 (IntAct/BioGRID) [PMID 28514442, 33961781]; PCNX3 (IntAct/BioGRID) [PMID 28514442, 33961781]; PDE3B (IntAct/BioGRID) [PMID 28514442, 32614325, 33961781]; PDZD8 (IntAct/BioGRID) [PMID 28514442, 33961781]; PIGA (IntAct/BioGRID) [PMID 28514442, 33961781]; PNPLA6 (IntAct/BioGRID) [PMID 28514442, 32614325, 33961781]; POM121 (IntAct/BioGRID) [PMID 28514442, 33961781]; POM121C (BioGRID) [PMID 28514442, 33961781]; PON2 (BioGRID) [PMID 32614325]; PPP1R15B (IntAct/BioGRID) [PMID 28514442, 33961781]; PTPRU (IntAct/BioGRID) [PMID 28514442, 33961781]; RIPK2 (BioGRID) [PMID 28656966]; RNF139 (BioGRID) [PMID 32614325]; RPS27A (BioGRID) [PMID 28514442, 33961781]; SAE1 (BioGRID) [PMID 32614325]; SAMD1 (IntAct/BioGRID) [PMID 28514442]; SCAP (IntAct/BioGRID) [PMID 28514442, 33961781]; SDF2 (BioGRID) [PMID 32614325]; SDF2L1 (BioGRID) [PMID 32614325]; SGPL1 (IntAct/BioGRID) [PMID 28514442, 33961781]; SIGMAR1 (BioGRID) [PMID 32614325].
ZNRF4 interacts with SLC12A6 (IntAct/BioGRID) [PMID 28514442, 33961781]; SLC12A7 (IntAct/BioGRID) [PMID 28514442, 33961781]; SLC27A2 (BioGRID) [PMID 32614325]; SLC27A3 (IntAct/BioGRID) [PMID 28514442, 32614325, 33961781]; SLC27A6 (IntAct/BioGRID) [PMID 28514442, 33961781]; SMPD2 (IntAct/BioGRID) [PMID 28514442, 33961781]; SNX14 (IntAct/BioGRID) [PMID 28514442, 33961781]; SQLE (IntAct/BioGRID) [PMID 28514442, 33961781]; SREBF2 (IntAct/BioGRID) [PMID 28514442, 33961781]; ST7 (IntAct/BioGRID) [PMID 28514442]; ST7L (IntAct/BioGRID) [PMID 28514442, 33961781]; SUN1 (IntAct/BioGRID) [PMID 28514442, 33961781]; SUN2 (IntAct/BioGRID) [PMID 28514442, 33961781]; TMEM39A (IntAct/BioGRID) [PMID 28514442]; TMEM68 (IntAct/BioGRID) [PMID 28514442]; TMX2 (IntAct/BioGRID) [PMID 28514442, 33961781]; TPRX1 (IntAct/BioGRID) [PMID 32296183]; TYW1 (IntAct/BioGRID) [PMID 28514442, 33961781]; UBA52 (IntAct/BioGRID) [PMID 28514442, 33961781]; UBB (BioGRID) [PMID 28514442, 33961781]; UBC (BioGRID) [PMID 28514442, 33961781]; UBE2D1 (IntAct/BioGRID) [PMID 19690564]; UBE2D2 (IntAct/BioGRID) [PMID 19690564]; UBE2D3 (IntAct/BioGRID) [PMID 19690564]; UBE2D4 (IntAct/BioGRID) [PMID 19690564].
ZNRF4 interacts with UBE2E1 (IntAct/BioGRID) [PMID 19690564]; UBE2E3 (IntAct/BioGRID) [PMID 19690564]; UBE2G2 (IntAct/BioGRID) [PMID 19690564]; UBE2N (IntAct/BioGRID) [PMID 19690564]; UBE2W (IntAct/BioGRID) [PMID 19690564]; UPK2 (IntAct/BioGRID) [PMID 32296183]; UPK3BL1 (IntAct/BioGRID) [PMID 28514442, 33961781]; USP33 (IntAct/BioGRID) [PMID 28514442, 33961781]; VANGL2 (IntAct/BioGRID) [PMID 28514442, 33961781]; VRK2 (IntAct/BioGRID) [PMID 28514442, 33961781]; YIF1A (IntAct/BioGRID) [PMID 28514442, 33961781]; ZDHHC18 (IntAct/BioGRID) [PMID 28514442, 33961781]; ZDHHC9 (IntAct/BioGRID) [PMID 28514442, 33961781].